# positive regulation of sodium ion import across plasma membrane

Organism: Mus musculus
Source: Gene Ontology annotations
Aspect: biological process
Evidence codes: IEA electronic annotation; ISO sequence orthology

Any process that activates or increases the frequency, rate or extent of sodium ion import across the plasma membrane.

Genes annotated directly (2):
- Stk39 (serine/threonine kinase 39): involved in, ISO; IEA
- Ank3 (ankyrin 3, epithelial): involved in, ISO

Identifier: GO:1903784
Synonyms: up regulation of sodium ion import across plasma membrane; up-regulation of sodium ion import across plasma membrane; upregulation of sodium ion import across plasma membrane
Parent terms: is a positive regulation of sodium ion transmembrane transport; is a regulation of sodium ion import across plasma membrane
Regulates: positively regulates sodium ion import across plasma membrane
